B3gat1
Mus musculus, miEAA, miRTarBase mature

microRNAs (4):
- mmu-miR-374b-5p
- mmu-miR-466f-3p
- mmu-miR-466l-3p
- mmu-miR-590-3p
